microRNA set: USP42
Species: Homo sapiens
Database: miEAA, miRTarBase mature

microRNAs (25):
hsa-miR-143-3p, hsa-miR-320a-3p, hsa-miR-107, hsa-miR-6731-3p, hsa-miR-26a-1-3p, hsa-miR-924, hsa-miR-103a-3p, hsa-miR-26a-2-3p, hsa-miR-6088, hsa-miR-15a-5p, hsa-miR-4708-5p, hsa-miR-4503, hsa-miR-195-5p, hsa-miR-6792-5p, hsa-miR-16-5p, hsa-miR-497-5p, hsa-miR-6838-5p, hsa-miR-424-5p, hsa-miR-15b-5p, hsa-miR-3686, hsa-miR-4482-3p, hsa-miR-4310, hsa-miR-7157-5p, hsa-miR-627-5p, hsa-miR-4770
